viable (part 7 of 28)
Candida albicans SC5314, Candida Genome Database phenotype annotations

The ability to grow under standard growth conditions. For S. cerevisiae, this means that visible colonies are formed from single cells on complete glucose medium (YPD) plates at 30 deg C under normal atmospheric conditions.

Identifier: APO:0000113
Parent terms: is a essentiality
Child terms with annotated genes: viable (caspofungin) (8); viable (L-lysine) (1); viable (fluconazole) (1); viable (adenine) (1)
Aspect: observable

Genes whose perturbation gives this phenotype, continued:
- VHT1: null, heterozygous diploid, large-scale survey PMID:17604452
- PIL1: null, homozygous diploid, classical genetics PMID:27009204; null, heterozygous diploid, large-scale survey PMID:17604452; null, haploid, large-scale survey, synthetic complete medium (SDC), 30 deg PMID:30377286
- RPP1A: null, heterozygous diploid, large-scale survey PMID:17604452; repressible, homozygous diploid, large-scale survey, under repressive conditions PMID:34764269
- PAN3: null, haploid, large-scale survey, synthetic complete medium (SDC), 30 deg PMID:30377286; null, heterozygous diploid, large-scale survey PMID:17604452; null, homozygous diploid, systematic mutation set PMID:14663094
- ARO8: null, homozygous diploid, classical genetics PMID:29199101; null, heterozygous diploid, large-scale survey PMID:17604452; null, haploid, large-scale survey, synthetic complete medium (SDC), 30 deg PMID:30377286
- SRT1: null, haploid, large-scale survey, synthetic complete medium (SDC), 30 deg PMID:30377286
- SUC1 (transcription factor): null, homozygous diploid, classical genetics, insertion mutant, independent SN152 deletion mutant strain also tested PMID:22359502; null, heterozygous diploid, large-scale survey PMID:17604452; repressible, heterozygous diploid, large-scale survey, one allele is deleted and the other is placed under repressible Tet promoter PMID:14507372; 1 more
- VPH1: null, haploid, large-scale survey, synthetic complete medium (SDC), 30 deg PMID:30377286; null, heterozygous diploid, large-scale survey PMID:17604452; null, homozygous diploid, classical genetics PMID:23316054
- CAALFM_C207740WA: null, haploid, large-scale survey, synthetic complete medium (SDC), 30 deg PMID:30377286; null, heterozygous diploid, large-scale survey PMID:17604452
- RPN5: null, heterozygous diploid, large-scale survey PMID:17604452
- DUR4 (Dur4p): null, haploid, large-scale survey, synthetic complete medium (SDC), 30 deg PMID:30377286; null, heterozygous diploid, large-scale survey PMID:17604452
- CYC3: null, haploid, large-scale survey, synthetic complete medium (SDC), 30 deg PMID:30377286; null, homozygous diploid, classical genetics PMID:9786186; null, heterozygous diploid, classical genetics, wild-type growth rate PMID:9786186; 2 more
- LYP1 (Lyp1p): null, heterozygous diploid, large-scale survey PMID:17604452; null, haploid, large-scale survey, synthetic complete medium (SDC), 30 deg PMID:30377286
- NAM8: repressible, heterozygous diploid, large-scale survey PMID:38980041; null, heterozygous diploid, large-scale survey PMID:17604452
- CAALFM_C101910WA: null, haploid, large-scale survey, synthetic complete medium (SDC), 30 deg PMID:30377286; null, heterozygous diploid, large-scale survey PMID:17604452
- AMO1 (Amo1p): null, haploid, large-scale survey, synthetic complete medium (SDC), 30 deg PMID:30377286; null, heterozygous diploid, large-scale survey PMID:17604452
- SHE3: null, homozygous diploid, classical genetics PMID:19779551; null, haploid, large-scale survey, synthetic complete medium (SDC), 30 deg PMID:30377286; null, heterozygous diploid, large-scale survey PMID:17604452
- BNA32: null, homozygous diploid, classical genetics PMID:29199101
- CAM1: null, haploid, large-scale survey, synthetic complete medium (SDC), 30 deg PMID:30377286
- CAALFM_CR07020WA: null, haploid, large-scale survey, synthetic complete medium (SDC), 30 deg PMID:30377286
- CTA3: null, homozygous diploid, classical genetics PMID:17431925; null, haploid, large-scale survey, synthetic complete medium (SDC), 30 deg PMID:30377286; null, heterozygous diploid, large-scale survey PMID:17604452
- RPT1: null, heterozygous diploid, large-scale survey PMID:17604452
- GRP2: null, homozygous diploid, classical genetics PMID:29017767; null, haploid, large-scale survey, synthetic complete medium (SDC), 30 deg PMID:30377286; null, heterozygous diploid, large-scale survey PMID:17604452
- CAALFM_CR03430WA: repressible, homozygous diploid, large-scale survey, under repressive conditions PMID:34764269; null, homozygous diploid, systematic mutation set PMID:20543849; null, heterozygous diploid, large-scale survey
- CAALFM_C114430CA: null, haploid, large-scale survey, synthetic complete medium (SDC), 30 deg PMID:30377286
- SPB1: null, heterozygous diploid, large-scale survey PMID:17604452
- CAALFM_C303270WA: null, haploid, large-scale survey, synthetic complete medium (SDC), 30 deg PMID:30377286
- CAALFM_C404250WA: null, haploid, large-scale survey, synthetic complete medium (SDC), 30 deg PMID:30377286
- RBF1: null, homozygous diploid, classical genetics PMID:9043120; null, homozygous diploid, classical genetics PMID:24450762; repressible, homozygous diploid, large-scale survey, under repressive conditions PMID:34764269
- CAALFM_C201460CA: null, haploid, large-scale survey, synthetic complete medium (SDC), 30 deg PMID:30377286
- CAALFM_CR01600CA: null, haploid, large-scale survey, synthetic complete medium (SDC), 30 deg PMID:30377286
- AGO1: null, haploid, large-scale survey, synthetic complete medium (SDC), 30 deg PMID:30377286; null, homozygous diploid, classical genetics PMID:22173636; null, heterozygous diploid, large-scale survey PMID:17604452
- CAALFM_C108770WA: null, heterozygous diploid, large-scale survey PMID:17604452; null, haploid, large-scale survey, synthetic complete medium (SDC), 30 deg PMID:30377286
- DUR7: null, haploid, large-scale survey, synthetic complete medium (SDC), 30 deg PMID:30377286
- CAALFM_C603050CA: null, haploid, large-scale survey, synthetic complete medium (SDC), 30 deg PMID:30377286; repressible, homozygous diploid, large-scale survey, under repressive conditions PMID:34764269
- CAALFM_C105100WA: null, haploid, large-scale survey, synthetic complete medium (SDC), 30 deg PMID:30377286
- CAALFM_C404090CA: null, heterozygous diploid, large-scale survey PMID:17604452; null, homozygous diploid, systematic mutation set PMID:20543849; null, haploid, large-scale survey, synthetic complete medium (SDC), 30 deg PMID:30377286
- CCT3: null, heterozygous diploid, large-scale survey PMID:17604452
- DLH1: null, haploid, large-scale survey, synthetic complete medium (SDC), 30 deg PMID:30377286; null, heterozygous diploid, large-scale survey PMID:17604452
- ARF3: repressible, homozygous diploid, large-scale survey, under repressive conditions PMID:34764269; null, homozygous diploid, classical genetics PMID:28192532; null, homozygous diploid, systematic mutation set PMID:20543849; 1 more
- CAALFM_C407130WA: null, haploid, large-scale survey, synthetic complete medium (SDC), 30 deg PMID:30377286
- CAALFM_C402510WA: null, haploid, large-scale survey, synthetic complete medium (SDC), 30 deg PMID:30377286
- CAALFM_C600560WA: null, heterozygous diploid, large-scale survey PMID:17604452; null, haploid, large-scale survey, synthetic complete medium (SDC), 30 deg PMID:30377286
- CAALFM_C110310WA: null, haploid, large-scale survey, synthetic complete medium (SDC), 30 deg PMID:30377286
- CAALFM_C401970WA: null, haploid, large-scale survey, synthetic complete medium (SDC), 30 deg PMID:30377286
- PUT4: null, haploid, large-scale survey, synthetic complete medium (SDC), 30 deg PMID:30377286; null, heterozygous diploid, large-scale survey PMID:17604452
- INP51: null, homozygous diploid, systematic mutation set PMID:20543849; null, homozygous diploid, classical genetics PMID:18957583; null, homozygous diploid, classical genetics PMID:38776129; 1 more
- CAALFM_CR00700WA: null, haploid, large-scale survey, synthetic complete medium (SDC), 30 deg PMID:30377286
- ABP140 (Abp140p): null, haploid, large-scale survey, synthetic complete medium (SDC), 30 deg PMID:30377286; null, heterozygous diploid, large-scale survey PMID:17604452
- CAALFM_C108470WA: null, haploid, large-scale survey, synthetic complete medium (SDC), 30 deg PMID:30377286
- AEP1: repressible, homozygous diploid, large-scale survey, under repressive conditions PMID:34764269; null, homozygous diploid, classical genetics PMID:31239372
- RSC9: repressible, homozygous diploid, large-scale survey, under repressive conditions PMID:34764269
- ALG5: null, haploid, large-scale survey, synthetic complete medium (SDC), 30 deg PMID:30377286; null, heterozygous diploid, large-scale survey PMID:17604452
- UGP1: null, heterozygous diploid, large-scale survey PMID:17604452
- HST1: null, heterozygous diploid, large-scale survey PMID:17604452; null, homozygous diploid, classical genetics; null, haploid, large-scale survey, synthetic complete medium (SDC), 30 deg PMID:30377286
- CAALFM_C110710CA: null, homozygous diploid, systematic mutation set PMID:14663094; null, haploid, large-scale survey, synthetic complete medium (SDC), 30 deg PMID:30377286; null, heterozygous diploid, large-scale survey PMID:17604452
- VPS17: null, haploid, large-scale survey, synthetic complete medium (SDC), 30 deg PMID:30377286
- CAALFM_C202260WA: null, haploid, large-scale survey, synthetic complete medium (SDC), 30 deg PMID:30377286
- YBL053: null, homozygous diploid, systematic mutation set PMID:20543849; null, homozygous diploid, systematic mutation set PMID:14663094; null, heterozygous diploid, large-scale survey PMID:17604452
- CAALFM_C110970WA: null, heterozygous diploid, large-scale survey PMID:17604452
- EPL1: null, heterozygous diploid, large-scale survey PMID:17604452
- CAALFM_CR02930WA: null, haploid, large-scale survey, synthetic complete medium (SDC), 30 deg PMID:30377286; repressible, homozygous diploid, large-scale survey, under repressive conditions PMID:34764269; null, homozygous diploid, systematic mutation set PMID:20543849
- WAL1: null, homozygous diploid, classical genetics PMID:15075276; null, haploid, large-scale survey, synthetic complete medium (SDC), 30 deg PMID:30377286; null, heterozygous diploid, large-scale survey PMID:17604452; 1 more
- MCM3: null, heterozygous diploid, large-scale survey PMID:17604452
- SCT2: null, heterozygous diploid, large-scale survey PMID:17604452; null, haploid, large-scale survey, synthetic complete medium (SDC), 30 deg PMID:30377286
- TIF11: null, heterozygous diploid, large-scale survey PMID:17604452
- C1_03040W_A: null, haploid, large-scale survey, synthetic complete medium (SDC), 30 deg PMID:30377286
- CAALFM_C109390WA: null, haploid, large-scale survey, synthetic complete medium (SDC), 30 deg PMID:30377286; null, heterozygous diploid, large-scale survey PMID:17604452; repressible, homozygous diploid, large-scale survey, under repressive conditions PMID:34764269
- CAALFM_C703040WA: null, haploid, large-scale survey, synthetic complete medium (SDC), 30 deg PMID:30377286
- CAALFM_C209660WA (uncharacterized protein): null, haploid, large-scale survey, synthetic complete medium (SDC), 30 deg PMID:30377286; null, heterozygous diploid, large-scale survey PMID:17604452
- CAALFM_C200640WA: null, homozygous diploid, systematic mutation set PMID:20543849; null, haploid, large-scale survey, synthetic complete medium (SDC), 30 deg PMID:30377286
- CAALFM_C307140CA: null, haploid, large-scale survey, synthetic complete medium (SDC), 30 deg PMID:30377286
- PTK2: null, homozygous diploid, classical genetics, viable but extremely slow growing PMID:42013161; null, heterozygous diploid, large-scale survey PMID:17604452
- SNF4: null, homozygous diploid, systematic mutation set PMID:20543849; null, heterozygous diploid, classical genetics, heterozygous transposon insertion PMID:12773383; null, haploid, large-scale survey, synthetic complete medium (SDC), 30 deg PMID:30377286; 1 more
- CAALFM_CR05010WA: null, haploid, large-scale survey, synthetic complete medium (SDC), 30 deg PMID:30377286
- CAALFM_CR03350CA: repressible, homozygous diploid, large-scale survey, under repressive conditions PMID:34764269
- CAALFM_C300570CA: repressible, homozygous diploid, large-scale survey, under repressive conditions PMID:34764269; null, haploid, large-scale survey, synthetic complete medium (SDC), 30 deg PMID:30377286; null, homozygous diploid, classical genetics PMID:19779551; 2 more
- ARP9 (Arp9p): null, heterozygous diploid, large-scale survey PMID:17604452
- COQ3 (hexaprenyldihydroxybenzoate methyltransferase): null, heterozygous diploid, large-scale survey PMID:17604452; null, haploid, large-scale survey, synthetic complete medium (SDC), 30 deg PMID:30377286
- OST1: null, heterozygous diploid, large-scale survey PMID:17604452
- CDC3: null, heterozygous diploid, large-scale survey PMID:17604452
- SUI2: null, heterozygous diploid, large-scale survey PMID:17604452
- CAALFM_C110980WA: null, haploid, large-scale survey, synthetic complete medium (SDC), 30 deg PMID:30377286
- GPM2: null, heterozygous diploid, large-scale survey PMID:17604452; null, haploid, large-scale survey, synthetic complete medium (SDC), 30 deg PMID:30377286
- CAALFM_C301780CA (uncharacterized protein): null, haploid, large-scale survey, synthetic complete medium (SDC), 30 deg PMID:30377286
- SFC1 (Sfc1p): null, heterozygous diploid, large-scale survey PMID:17604452; null, haploid, large-scale survey, synthetic complete medium (SDC), 30 deg PMID:30377286
- CAALFM_C202300WA: null, heterozygous diploid, large-scale survey PMID:17604452
- CAALFM_CR04650WA: null, haploid, large-scale survey, synthetic complete medium (SDC), 30 deg PMID:30377286
- CHT1: null, heterozygous diploid, classical genetics PMID:16214381; null, homozygous diploid, classical genetics PMID:16214381; null, haploid, large-scale survey, synthetic complete medium (SDC), 30 deg PMID:30377286; 1 more
- CAALFM_C301140WA: null, haploid, large-scale survey, synthetic complete medium (SDC), 30 deg PMID:30377286
- MEU1: null, haploid, large-scale survey, synthetic complete medium (SDC), 30 deg PMID:30377286
- CAALFM_C301540WA: null, haploid, large-scale survey, synthetic complete medium (SDC), 30 deg PMID:30377286; null, homozygous diploid, classical genetics PMID:21414038
- MSI3: null, heterozygous diploid, large-scale survey PMID:17604452
- CAALFM_CR00290WA: null, haploid, large-scale survey, synthetic complete medium (SDC), 30 deg PMID:30377286
- CAALFM_CR02770CA: null, heterozygous diploid, large-scale survey PMID:17604452
- CAALFM_C210060CA: null, heterozygous diploid, large-scale survey PMID:17604452
- CCW14: null, haploid, large-scale survey, synthetic complete medium (SDC), 30 deg PMID:30377286
- CAALFM_C701210CA: null, heterozygous diploid, large-scale survey PMID:17604452
- RPP1: null, heterozygous diploid, large-scale survey PMID:17604452
- CAALFM_C403320WA: null, haploid, large-scale survey, synthetic complete medium (SDC), 30 deg PMID:30377286
- CAALFM_C104200CA: null, haploid, large-scale survey, synthetic complete medium (SDC), 30 deg PMID:30377286; repressible, homozygous diploid, large-scale survey, under repressive conditions PMID:34764269
- CAALFM_C401020CA (uncharacterized protein): null, haploid, large-scale survey, synthetic complete medium (SDC), 30 deg PMID:30377286
- MNN42: null, haploid, large-scale survey, synthetic complete medium (SDC), 30 deg PMID:30377286; null, heterozygous diploid, large-scale survey PMID:17604452
- CAALFM_C500510WA: null, haploid, large-scale survey, synthetic complete medium (SDC), 30 deg PMID:30377286
- RIP1: null, homozygous diploid, classical genetics PMID:36923588; null, haploid, large-scale survey, synthetic complete medium (SDC), 30 deg PMID:30377286
- CAALFM_C300610WA: null, haploid, large-scale survey, synthetic complete medium (SDC), 30 deg PMID:30377286
- SOL1: repressible, homozygous diploid, large-scale survey, under repressive conditions PMID:34764269; null, homozygous diploid, classical genetics PMID:15814839; overexpression, heterozygous diploid, classical genetics, wild-type cell morphology PMID:15814839; 2 more
- RPT5: null, heterozygous diploid, large-scale survey PMID:17604452
- CAALFM_C304690CA: null, haploid, large-scale survey, synthetic complete medium (SDC), 30 deg PMID:30377286
- CAALFM_C407150WA (uncharacterized protein): null, homozygous diploid, systematic mutation set PMID:15964282; null, haploid, large-scale survey, synthetic complete medium (SDC), 30 deg PMID:30377286
- CAALFM_C200400CA: null, haploid, large-scale survey, synthetic complete medium (SDC), 30 deg PMID:30377286
- FOX2: null, haploid, large-scale survey, synthetic complete medium (SDC), 30 deg PMID:30377286; null, homozygous diploid, classical genetics PMID:16963628
- CAALFM_C107790CA: null, haploid, large-scale survey, synthetic complete medium (SDC), 30 deg PMID:30377286
- CAALFM_C503520WA: null, haploid, large-scale survey, synthetic complete medium (SDC), 30 deg PMID:30377286
- TOM40: null, heterozygous diploid, large-scale survey PMID:17604452
- ACP1: null, haploid, large-scale survey, synthetic complete medium (SDC), 30 deg PMID:30377286
- CAALFM_C600800CA: null, haploid, large-scale survey, synthetic complete medium (SDC), 30 deg PMID:30377286
- CAALFM_C305850WA: repressible, homozygous diploid, large-scale survey, under repressive conditions PMID:34764269; null, haploid, large-scale survey, synthetic complete medium (SDC), 30 deg PMID:30377286
- NOP5: null, heterozygous diploid, large-scale survey PMID:17604452; null, heterozygous diploid, classical genetics, heterozygous transposon insertion PMID:12773383
- CAALFM_C304840CA: null, haploid, large-scale survey, synthetic complete medium (SDC), 30 deg PMID:30377286
- HAP2: null, haploid, large-scale survey, synthetic complete medium (SDC), 30 deg PMID:30377286
- CAALFM_C207630CA: null, haploid, large-scale survey, synthetic complete medium (SDC), 30 deg PMID:30377286
- CAALFM_C701270CA (uncharacterized protein): null, haploid, large-scale survey, synthetic complete medium (SDC), 30 deg PMID:30377286; null, heterozygous diploid, large-scale survey PMID:17604452
- CAALFM_C102950WA (uncharacterized protein): null, haploid, large-scale survey, synthetic complete medium (SDC), 30 deg PMID:30377286
- BMT6: null, haploid, large-scale survey, synthetic complete medium (SDC), 30 deg PMID:30377286; null, homozygous diploid, classical genetics, rich medium, wild-type growth rate PMID:18234669
- UTR4: null, haploid, large-scale survey, synthetic complete medium (SDC), 30 deg PMID:30377286; null, heterozygous diploid, large-scale survey PMID:17604452; repressible, homozygous diploid, large-scale survey, under repressive conditions PMID:34764269
- RAD50: null, haploid, large-scale survey, synthetic complete medium (SDC), 30 deg PMID:30377286; null, homozygous diploid, classical genetics PMID:17965250; null, heterozygous diploid, large-scale survey PMID:17604452
- PUP2: null, heterozygous diploid, large-scale survey PMID:17604452
- ARG81: null, homozygous diploid, systematic mutation set PMID:19463063; null, homozygous diploid, classical genetics PMID:22073120; null, homozygous diploid, classical genetics, insertion mutant, independent BWP17 and SN152 deletion mutants also tested PMID:22359502; 2 more
- MMS2: null, haploid, large-scale survey, synthetic complete medium (SDC), 30 deg PMID:30377286; null, heterozygous diploid, large-scale survey PMID:17604452; null, homozygous diploid, systematic mutation set PMID:20543849
- CAALFM_C306280WA: null, haploid, large-scale survey, synthetic complete medium (SDC), 30 deg PMID:30377286; null, heterozygous diploid, large-scale survey PMID:17604452
- CAALFM_CR05750WA: null, homozygous diploid, systematic mutation set PMID:20543849; null, haploid, large-scale survey, synthetic complete medium (SDC), 30 deg PMID:30377286
- ASN1: null, haploid, large-scale survey, synthetic complete medium (SDC), 30 deg PMID:30377286
- CAALFM_C404920WA: repressible, homozygous diploid, large-scale survey, under repressive conditions PMID:34764269; null, heterozygous diploid, large-scale survey PMID:17604452
- CAALFM_C105900WA: null, haploid, large-scale survey, synthetic complete medium (SDC), 30 deg PMID:30377286; null, heterozygous diploid, large-scale survey PMID:17604452
- STE3: null, homozygous diploid, systematic mutation set PMID:20543849; null, haploid, large-scale survey, synthetic complete medium (SDC), 30 deg PMID:30377286; null, homozygous diploid, classical genetics PMID:22158989; 1 more
- RPS5: null, heterozygous diploid, large-scale survey PMID:17604452
- PGA17: repressible, homozygous diploid, large-scale survey, under repressive conditions PMID:34764269; null, haploid, large-scale survey, synthetic complete medium (SDC), 30 deg PMID:30377286; null, homozygous diploid, classical genetics PMID:17873081; 1 more
- CAALFM_C203780CA: null, haploid, large-scale survey, synthetic complete medium (SDC), 30 deg PMID:30377286; null, homozygous diploid, systematic mutation set PMID:20543849; null, heterozygous diploid, large-scale survey PMID:17604452
- GLN3: null, homozygous diploid, systematic mutation set PMID:20543849; null, heterozygous diploid, large-scale survey PMID:17604452; null, homozygous diploid, classical genetics PMID:17369441; 1 more
- MET4 (Met4p): repressible, homozygous diploid, large-scale survey, under repressive conditions PMID:34764269; null, haploid, large-scale survey, synthetic complete medium (SDC), 30 deg PMID:30377286; null, homozygous diploid, classical genetics, independent insertion mutant isolates PMID:22359502
- CAALFM_C504910WA (uncharacterized protein): null, haploid, large-scale survey, synthetic complete medium (SDC), 30 deg PMID:30377286
- CAALFM_C703860WA: null, haploid, large-scale survey, synthetic complete medium (SDC), 30 deg PMID:30377286; repressible, homozygous diploid, large-scale survey, under repressive conditions PMID:34764269; null, homozygous diploid, systematic mutation set PMID:20543849
- CAALFM_C203290WA: null, haploid, large-scale survey, synthetic complete medium (SDC), 30 deg PMID:30377286; null, homozygous diploid, systematic mutation set PMID:20543849
- FEN1: null, homozygous diploid, classical genetics PMID:24395234; null, haploid, large-scale survey, synthetic complete medium (SDC), 30 deg PMID:30377286
- CAALFM_CR04280CA: null, heterozygous diploid, large-scale survey PMID:17604452
- CUP9: null, homozygous diploid, classical genetics PMID:21414038; null, homozygous diploid, systematic mutation set PMID:20543849; repressible, homozygous diploid, large-scale survey, under repressive conditions PMID:34764269; 1 more
- PRE6: null, heterozygous diploid, large-scale survey PMID:17604452
- RPL17B: null, heterozygous diploid, large-scale survey PMID:17604452
- WOR4: null, haploid, large-scale survey, synthetic complete medium (SDC), 30 deg PMID:30377286; null, homozygous diploid, classical genetics PMID:26772749
- CAALFM_CR03730CA: null, heterozygous diploid, large-scale survey PMID:17604452; null, haploid, large-scale survey, synthetic complete medium (SDC), 30 deg PMID:30377286
- CAALFM_C111930WA: null, heterozygous diploid, large-scale survey PMID:17604452; null, haploid, large-scale survey, synthetic complete medium (SDC), 30 deg PMID:30377286; null, homozygous diploid, classical genetics PMID:36262330
- CAALFM_C106530CA: null, haploid, large-scale survey, synthetic complete medium (SDC), 30 deg PMID:30377286
- CAALFM_C502480WA: null, heterozygous diploid, large-scale survey PMID:17604452; null, haploid, large-scale survey, synthetic complete medium (SDC), 30 deg PMID:30377286
- EGD2: null, haploid, large-scale survey, synthetic complete medium (SDC), 30 deg PMID:30377286
- CAALFM_C301060WA: null, haploid, large-scale survey, synthetic complete medium (SDC), 30 deg PMID:30377286
- CAALFM_C104040CA: null, heterozygous diploid, large-scale survey PMID:17604452
- CAALFM_CR07570WA: null, heterozygous diploid, classical genetics, heterozygous transposon insertion PMID:12773383; null, haploid, large-scale survey, synthetic complete medium (SDC), 30 deg PMID:30377286; null, heterozygous diploid, classical genetics, heterozygous deletion or transposon insertion PMID:12773383
- CAALFM_CR04460CA: null, haploid, large-scale survey, synthetic complete medium (SDC), 30 deg PMID:30377286
- CRK1 (cyclin-dependent serine/threonine protein kinase): null, homozygous diploid, classical genetics PMID:12114968; null, homozygous diploid, classical genetics PMID:11073971; repressible, heterozygous diploid, large-scale survey, one allele is deleted and the other is placed under repressible Tet promoter PMID:14507372; 1 more
- CAALFM_C302580CA: null, haploid, large-scale survey, synthetic complete medium (SDC), 30 deg PMID:30377286
- CHS2 (chitin synthase I): null, haploid, large-scale survey, synthetic complete medium (SDC), 30 deg PMID:30377286; null, homozygous diploid, classical genetics, wild-type growth rate PMID:8016141; null, homozygous diploid, classical genetics PMID:14516767; 3 more
- TAR1: null, haploid, large-scale survey, synthetic complete medium (SDC), 30 deg PMID:30377286
- CAALFM_C602810CA: null, homozygous diploid, systematic mutation set PMID:20543849; null, haploid, large-scale survey, synthetic complete medium (SDC), 30 deg PMID:30377286
- MRP8: null, haploid, large-scale survey, synthetic complete medium (SDC), 30 deg PMID:30377286; null, homozygous diploid, systematic mutation set PMID:14663094
- FRP1: null, homozygous diploid, systematic mutation set PMID:20543849; null, haploid, large-scale survey, synthetic complete medium (SDC), 30 deg PMID:30377286; null, homozygous diploid, classical genetics PMID:19623957
- CDC55: null, heterozygous diploid, large-scale survey PMID:17604452
- GPI19: null, haploid, large-scale survey, synthetic complete medium (SDC), 30 deg PMID:30377286
- CAALFM_CR08110WA: null, haploid, large-scale survey, synthetic complete medium (SDC), 30 deg PMID:30377286
- CAALFM_C113490CA: null, haploid, large-scale survey, synthetic complete medium (SDC), 30 deg PMID:30377286; null, heterozygous diploid, large-scale survey PMID:17604452; null, homozygous diploid, classical genetics PMID:17873081
- CAALFM_C702630WA: null, homozygous diploid, systematic mutation set PMID:14663094; null, haploid, large-scale survey, synthetic complete medium (SDC), 30 deg PMID:30377286
- ADE6: null, heterozygous diploid, large-scale survey PMID:17604452
- CAALFM_C105650WA: null, haploid, large-scale survey, synthetic complete medium (SDC), 30 deg PMID:30377286
- SYN8: null, heterozygous diploid, large-scale survey PMID:17604452; null, haploid, large-scale survey, synthetic complete medium (SDC), 30 deg PMID:30377286
- CAALFM_C402700WA: null, haploid, large-scale survey, synthetic complete medium (SDC), 30 deg PMID:30377286
- BAT22: null, haploid, large-scale survey, synthetic complete medium (SDC), 30 deg PMID:30377286
- UME1: null, homozygous diploid, classical genetics PMID:23075292; null, haploid, large-scale survey, synthetic complete medium (SDC), 30 deg PMID:30377286; null, heterozygous diploid, large-scale survey PMID:17604452
- CSE4: null, heterozygous diploid, large-scale survey PMID:17604452
- TPS2: null, homozygous diploid, classical genetics PMID:11895938; null, heterozygous diploid, classical genetics PMID:11895938; null, heterozygous diploid, large-scale survey PMID:17604452; 1 more
- STT4: null, haploid, large-scale survey, synthetic complete medium (SDC), 30 deg PMID:30377286; null, heterozygous diploid, large-scale survey PMID:17604452; null, homozygous diploid, systematic mutation set PMID:20543849; 2 more
- CAALFM_C602760WA (uncharacterized protein): null, haploid, large-scale survey, synthetic complete medium (SDC), 30 deg PMID:30377286
- CAALFM_CR09580CA: null, haploid, large-scale survey, synthetic complete medium (SDC), 30 deg PMID:30377286
- CAALFM_C104790WA: null, heterozygous diploid, large-scale survey PMID:17604452; null, haploid, large-scale survey, synthetic complete medium (SDC), 30 deg PMID:30377286
- NSL1: null, heterozygous diploid, large-scale survey PMID:17604452
- CAALFM_C405970WA: null, haploid, large-scale survey, synthetic complete medium (SDC), 30 deg PMID:30377286; null, homozygous diploid, systematic mutation set PMID:20543849
- CAALFM_C307540CA: null, haploid, large-scale survey, synthetic complete medium (SDC), 30 deg PMID:30377286; null, homozygous diploid, systematic mutation set PMID:14663094
- CAALFM_C105830WA: null, haploid, large-scale survey, synthetic complete medium (SDC), 30 deg PMID:30377286
- CAALFM_C400210WA: null, haploid, large-scale survey, synthetic complete medium (SDC), 30 deg PMID:30377286
- CAALFM_C301520CA: null, haploid, large-scale survey, synthetic complete medium (SDC), 30 deg PMID:30377286
- CAALFM_C102410CA: null, haploid, large-scale survey, synthetic complete medium (SDC), 30 deg PMID:30377286
- DDR48: null, haploid, large-scale survey, synthetic complete medium (SDC), 30 deg PMID:30377286; null, homozygous diploid, classical genetics PMID:22523369
- CDG1 (Cdg1p): null, homozygous diploid, systematic mutation set PMID:20543849; null, haploid, large-scale survey, synthetic complete medium (SDC), 30 deg PMID:30377286; null, heterozygous diploid, large-scale survey PMID:17604452
- FAD3: null, homozygous diploid, classical genetics PMID:16622072; null, heterozygous diploid, large-scale survey PMID:17604452; null, homozygous diploid, systematic mutation set PMID:20543849; 1 more
- CAALFM_C601200WA: repressible, homozygous diploid, large-scale survey, under repressive conditions PMID:34764269; null, haploid, large-scale survey, synthetic complete medium (SDC), 30 deg PMID:30377286
- MNN45: null, haploid, large-scale survey, synthetic complete medium (SDC), 30 deg PMID:30377286; null, homozygous diploid, classical genetics PMID:29726301
- CAALFM_C703280CA: null, haploid, large-scale survey, synthetic complete medium (SDC), 30 deg PMID:30377286
- CAALFM_C106820WA: null, haploid, large-scale survey, synthetic complete medium (SDC), 30 deg PMID:30377286
- CAALFM_C105890WA: null, homozygous diploid, systematic mutation set PMID:20543849; null, haploid, large-scale survey, synthetic complete medium (SDC), 30 deg PMID:30377286
- CAALFM_C201510CA: null, heterozygous diploid, large-scale survey PMID:17604452
- ITR1: null, haploid, large-scale survey, synthetic complete medium (SDC), 30 deg PMID:30377286; null, heterozygous diploid, classical genetics PMID:18268031; null, homozygous diploid, classical genetics PMID:18268031
- CAALFM_CR07660CA: null, heterozygous diploid, large-scale survey PMID:17604452
- CAALFM_CR02630CA: repressible, homozygous diploid, large-scale survey, under repressive conditions PMID:34764269
- ORC2: null, heterozygous diploid, large-scale survey PMID:17604452
- CAALFM_C204770WA: repressible, homozygous diploid, large-scale survey, under repressive conditions PMID:34764269
